negative regulation of thrombin-activated receptor signaling pathway (GO:0070495)
Homo sapiens, miEAA, GO Annotations indirect mature

microRNAs (101):
- hsa-miR-548az-5p
- hsa-miR-802
- hsa-miR-1257
- hsa-miR-1303
- hsa-miR-30e-3p
- hsa-miR-221-3p
- hsa-miR-548t-5p
- hsa-miR-130a-3p
- hsa-miR-6757-3p
- hsa-miR-139-5p
- hsa-miR-218-5p
- hsa-miR-23b-3p
- hsa-miR-34b-3p
- hsa-miR-4713-5p
- hsa-miR-193b-3p
- hsa-miR-210-3p
- hsa-miR-449c-5p
- hsa-miR-323a-3p
- hsa-miR-6513-5p
- hsa-miR-1249-5p
- hsa-miR-4779
- hsa-miR-409-3p
- hsa-miR-6867-3p
- hsa-miR-4701-3p
- hsa-miR-548ax
- hsa-miR-30a-3p
- hsa-miR-450b-3p
- hsa-miR-27b-3p
- hsa-miR-3913-5p
- hsa-miR-5089-5p
- hsa-miR-193b-5p
- hsa-miR-6513-3p
- hsa-miR-5585-5p
- hsa-miR-410-3p
- hsa-miR-148a-3p
- hsa-miR-27a-3p
- hsa-miR-101-5p
- hsa-miR-545-5p
- hsa-miR-340-5p
- hsa-miR-506-5p
- hsa-miR-562
- hsa-miR-6736-5p
- hsa-miR-3117-5p
- hsa-miR-3127-3p
- hsa-miR-198
- hsa-miR-9-5p
- hsa-miR-892c-5p
- hsa-miR-144-5p
- hsa-miR-34a-3p
- hsa-miR-132-3p
- hsa-miR-4506
- hsa-miR-320a-3p
- hsa-miR-4668-5p
- hsa-miR-222-3p
- hsa-miR-153-3p
- hsa-miR-3609
- hsa-miR-1302
- hsa-miR-548ah-5p
- hsa-miR-6074
- hsa-miR-548ao-5p
- hsa-miR-137-3p
- hsa-miR-425-5p
- hsa-miR-6797-5p
- hsa-miR-4433a-3p
- hsa-miR-3148
- hsa-miR-3163
- hsa-miR-34b-5p
- hsa-miR-133b
- hsa-miR-4298
- hsa-miR-433-3p
- hsa-miR-449b-5p
- hsa-miR-101-3p
- hsa-miR-4323
- hsa-miR-1-5p
- hsa-miR-7-5p
- hsa-miR-144-3p
- hsa-miR-3662
- hsa-miR-30a-5p
- hsa-miR-6728-5p
- hsa-miR-4768-3p
- hsa-miR-484
- hsa-miR-6756-3p
- hsa-miR-34a-5p
- hsa-miR-206
- hsa-miR-7515
- hsa-miR-1262
- hsa-miR-1-3p
- hsa-miR-449a
- hsa-miR-4724-5p
- hsa-miR-34c-5p
- hsa-miR-6769a-3p
- hsa-miR-744-5p
- hsa-miR-3122
- hsa-miR-199a-3p
- hsa-miR-5584-5p
- hsa-miR-3943
- hsa-miR-223-3p
- hsa-miR-769-3p
- hsa-miR-629-3p
- hsa-miR-30d-3p
- hsa-miR-31-5p
